GO term: G-quadruplex DNA binding
Species: Arabidopsis thaliana
Database: Gene Ontology annotations
Description: Binding to G-quadruplex DNA structures, in which groups of four guanines adopt a flat, cyclic Hoogsteen hydrogen-bonding arrangement known as a guanine tetrad. The stacking of guanine tetrads results in G-quadruplex DNA structures. G-quadruplex DNA can form under physiological conditions from some G-rich sequences, such as those found in telomeres, immunoglobulin switch regions, gene promoters, fragile X repeats, and the dimerization domain in the human immunodeficiency virus (HIV) genome.
Identifier: GO:0051880
Synonyms: G quadruplex DNA binding; G quartet DNA binding; G-DNA binding; G-quartet DNA binding; quadruplex DNA binding; tetraplex DNA binding
Parent terms: is a DNA binding
Aspect: molecular function
Evidence codes: IBA biological aspect of ancestor

Genes annotated directly (1):
- RAD50 (DNA repair-recombination protein (RAD50)): enables, IBA
